# commitment complex

Organism: Caenorhabditis elegans
Source: Gene Ontology annotations
Aspect: cellular component
Evidence codes: IBA biological aspect of ancestor; IEA electronic annotation

A spliceosomal complex that is formed by association of the U1 snRNP with the 5' splice site of an unspliced intron in an RNA transcript.

Genes annotated directly (1):
- snrp-3 (U1 small nuclear ribonucleoprotein C): part of, IEA

Genes annotated directly: part of, IBA (5):
- snr-1 (Small nuclear ribonucleoprotein Sm D3)
- F40F8.11 (NADAR domain-containing protein)
- snr-3 (Sm domain-containing protein;putative small nuclear ribonucleoprotein Sm D1)
- uaf-1 (Splicing factor U2AF 65 kDa subunit)
- prp-39 (Pre-mRNA-processing factor 39)

Identifier: GO:0000243
Parent terms: is a U2-type spliceosomal complex
